BAY 11-7082
Homo sapiens, Probes & Drugs

Targets (13):
- ALDH1A1 (aldehyde dehydrogenase 1 family member A1): biochemical pActivity 7.25
- FBXO3 (F-box protein 3): biochemical pActivity 4.8
- FFP: biochemical pActivity 5.6
- MAPT (microtubule associated protein tau): biochemical pActivity 5.15
- MTOR (mechanistic target of rapamycin kinase): cellular pActivity 6.28
- NFKB1 (nuclear factor kappa B subunit 1): cellular pActivity 5.7
- NFKB2 (nuclear factor kappa B subunit 2): cellular pActivity 5.7
- NLRP3 (NLR family pyrin domain containing 3): cellular pActivity 5.36
- RELA (RELA proto-oncogene, NF-kB subunit): cellular pActivity 5.7
- REP: biochemical pActivity 6.09
- RORC (RAR related orphan receptor C): biochemical pActivity 6.1
- S100A4 (S100 calcium binding protein A4): biochemical pActivity 5.91
- UBE2N (ubiquitin conjugating enzyme E2 N): inhibitor; covalent
